Organism: Mus musculus
Source: CellMarker 2.0
Tissue: Basilar membrane
Condition: normal

Marker genes (1):
- Nestin: experiment (PMID 26223713)

Cell type: Auditory progenitor cell, Basilar membrane
Papers: Effect of Growth Factor Supplementation on the Hair Cell Specific Markers of Cells Harvested from Basilar Membrane. The journal of international advanced otology 2015 (PMID 26223713)
